Gene list: MP_ABNORMAL_ATRIAL_THROMBOSIS
Species: Mus musculus
Database: MSigDB 2026.2.Mm, Mammalian Phenotype Ontology
Description: any anomaly in the formation or presence of one or more thrombi in the atria of the heart
Exact source: MP:0001855

Members (12):
- Ackr3 (atypical chemokine receptor 3)
- Ahr (aryl-hydrocarbon receptor)
- E2f3 (E2F transcription factor 3)
- F3 (coagulation factor III, tissue factor)
- Foxp3 (forkhead box P3)
- Jup (junction plakoglobin)
- Mir1a-2 (microRNA 1a-2)
- Myh6 (myosin, heavy polypeptide 6, cardiac muscle, alpha)
- Sema3a (sema domain, immunoglobulin domain (Ig), short basic domain, secreted, (semaphorin) 3A)
- Serpinc1 (serine (or cysteine) peptidase inhibitor, clade C (antithrombin), member 1)
- Tgfb1 (transforming growth factor, beta 1)
- Trex1 (three prime repair exonuclease 1)
